Organism: Homo sapiens
Source: miEAA, NPInter mature

microRNAs (5):
hsa-miR-382-5p, hsa-miR-373-3p, hsa-miR-5688, hsa-miR-372-3p, hsa-miR-495-3p

microRNA set: RPI002 004695
